# GW827099X

Organism: Homo sapiens
Source: DSigDB
Evidence: kinase inhibitor profiling, GSK panel

Targets (7):
- KIT (KIT proto-oncogene, receptor tyrosine kinase): 8.08% of control activity at 1uM
- MAPK14 (mitogen-activated protein kinase 14): 7.19% of control activity at 1uM
- EGFR (epidermal growth factor receptor): 11.66% of control activity at 0.1uM; 10.47% of control activity at 1uM; 11.88% of control activity at 1uM; 1.6% of control activity at 1uM
- ERBB4 (erb-b2 receptor tyrosine kinase 4): 5.42% of control activity at 1uM
- LCK (LCK proto-oncogene, Src family tyrosine kinase): 14.88% of control activity at 1uM
- FYN (FYN proto-oncogene, Src family tyrosine kinase): 11.95% of control activity at 1uM
- YES1 (YES proto-oncogene 1, Src family tyrosine kinase): 13.67% of control activity at 0.1uM; 3.4% of control activity at 1uM
